Organism: Homo sapiens
Source: miEAA, GO Annotations indirect mature

microRNAs (3):
hsa-miR-9-5p, hsa-miR-510-5p, hsa-miR-4699-3p

microRNA set: serotonin-gated monoatomic cation-selective channel activity (GO:0022850)
